Organism: Homo sapiens
Source: miEAA, NPInter mature

microRNAs (13):
hsa-miR-1261, hsa-miR-1292-5p, hsa-miR-130b-3p, hsa-miR-2110, hsa-miR-223-3p, hsa-miR-3122, hsa-miR-3148, hsa-miR-3150a-3p, hsa-miR-409-3p, hsa-miR-4276, hsa-miR-4282, hsa-miR-491-3p, hsa-miR-635

microRNA set: ENAM
